Organism: Homo sapiens
Source: Rat Genome Database disease ontology annotations
Evidence codes: IDA direct assay; IEP expression pattern; ISO sequence orthology

Genes annotated directly (3):
- PLAU (plasminogen activator, urokinase): IDA PMID:20304453
- TNC (tenascin C): IEP PMID:10950882
- TREM1 (triggering receptor expressed on myeloid cells 1): treatment, ISO PMID:20819512

Disease: pleural empyema
A soft tissue infectious disease that involves accumulation of pus in the pleural cavity as a result of infection within the lung (pneumonia) or a lung abscess spreading into the space. The symptoms include cough, fever, chest pain, sweating and shortness of breath.
Identifier: DOID:3798
Synonyms: abscess of pleural cavity; abscess of thorax; chest empyema; empyema of pleura; empyema of pleura without fistula; empyema with fistula
Parent terms: is a pleural disease; is a Empyema; is a Respiratory Tract Infections
